Organism: Homo sapiens
Source: Rat Genome Database disease ontology annotations
Evidence codes: IAGP association of genotype and phenotype

Genes annotated directly (1):
- NCDN (neurochondrin): IAGP from ClinVar; IAGP from OMIM; IAGP from ClinVar PMID:25741868

Disease: NEURODEVELOPMENTAL DISORDER WITH INFANTILE EPILEPTIC SPASMS
This disease is characterized by onset of severe and frequent epileptic spasms within the first year of life. Affected individuals have global developmental delay with delayed walking and poor or absent speech.
Identifier: DOID:9005816
Synonyms: NCDN-RELATED DISORDER; NEDIES
Parent terms: is a epilepsy; is a Neurodevelopmental Disorders
